Relations of Homo sapiens ZBTB10 in curated interaction databases, through Pathway Commons

ZBTB10 interacts with AGO2 (BioGRID) [PMID 30629181]; APP (IntAct/BioGRID) [PMID 25959826]; AR (BioGRID) [PMID 35785414]; ARHGAP18 (BioGRID) [PMID 35271311]; ATXN2 (BioGRID) [PMID 30629181]; ATXN2L (BioGRID) [PMID 30629181]; ATXN7L1 (BioGRID) [PMID 33961781]; BATF3 (IntAct/BioGRID) [PMID 28514442, 33961781]; BRD1 (BioGRID) [PMID 31753913]; CAPRIN1 (BioGRID) [PMID 30629181]; CCL24 (IntAct) [PMID 33179750]; CCL4 (IntAct) [PMID 33179750]; CCL4L1 (IntAct) [PMID 33179750]; CCL4L2 (IntAct) [PMID 33179750]; CDC7 (IntAct/BioGRID) [PMID 32296183]; CENPA (BioGRID) [PMID 34079125]; CEP19 (IntAct/BioGRID) [PMID 32296183]; CEP192 (BioGRID) [PMID 22895009]; CHCHD4 (BioGRID) [PMID 33961781]; CIC (BioGRID) [PMID 29844126]; COIL (BioGRID) [PMID 34079125]; CPSF1 (BioGRID) [PMID 29395067]; CSNK2A1 (BioGRID) [PMID 35271311]; CSNK2A2 (BioGRID) [PMID 35271311]; CSNK2B (BioGRID) [PMID 35271311].
ZBTB10 interacts with CSTF1 (BioGRID) [PMID 30629181]; CSTF3 (BioGRID) [PMID 30629181]; CUL3 (IntAct/BioGRID) [PMID 21145461, 35563538]; CXCL3 (IntAct) [PMID 33179750]; CXCL5 (IntAct) [PMID 33179750]; DCX (IntAct/BioGRID) [PMID 32296183]; DDX1 (BioGRID) [PMID 30629181]; DDX6 (IntAct/BioGRID) [PMID 32296183]; DHX40 (BioGRID) [PMID 34079125]; EGLN3 (IntAct/BioGRID) [PMID 26972000]; EHHADH (IntAct/BioGRID) [PMID 32296183]; ELK3 (IntAct/BioGRID) [PMID 35140242]; ERCC3 (BioGRID) [PMID 30629181]; ESR2 (BioGRID) [PMID 29509190]; FAM98A (BioGRID) [PMID 30629181]; FBXL17 (IntAct/BioGRID) [PMID 24035498, 27234298, 30190310]; FBXO38 (BioGRID) [PMID 30804394]; FEV (IntAct/BioGRID) [PMID 35140242]; FOXJ3 (IntAct/BioGRID) [PMID 25609649]; FOXK2 (IntAct/BioGRID) [PMID 25609649]; FOXP1 (IntAct/BioGRID) [PMID 25609649]; FOXQ1 (IntAct/BioGRID) [PMID 25609649]; FUBP3 (BioGRID) [PMID 30629181]; FUT8 (IntAct/BioGRID) [PMID 32296183]; FXR1 (BioGRID) [PMID 30629181].
ZBTB10 interacts with FXR2 (BioGRID) [PMID 30629181]; G3BP1 (BioGRID) [PMID 30629181]; G3BP2 (BioGRID) [PMID 30629181]; GOLGA8G (BioGRID) [PMID 33961781]; GRHL1 (IntAct) [PMID 35013237]; GTF2H4 (BioGRID) [PMID 30629181]; H3-3A (BioGRID) [PMID 36089195]; H3-3B (BioGRID) [PMID 36089195]; H3C1 (IntAct/BioGRID) [PMID 29568061, 36089195]; H3C10 (IntAct/BioGRID) [PMID 29568061, 36089195]; H3C11 (IntAct/BioGRID) [PMID 29568061, 36089195]; H3C12 (IntAct/BioGRID) [PMID 29568061, 36089195]; H3C2 (IntAct/BioGRID) [PMID 29568061, 36089195]; H3C3 (IntAct/BioGRID) [PMID 29568061, 36089195]; H3C4 (IntAct/BioGRID) [PMID 29568061, 36089195]; H3C6 (IntAct/BioGRID) [PMID 29568061, 36089195]; H3C7 (IntAct/BioGRID) [PMID 29568061, 36089195]; H3C8 (IntAct/BioGRID) [PMID 29568061, 36089195]; HIRA (BioGRID) [PMID 33961781]; HPS1 (IntAct/BioGRID) [PMID 26186194, 28514442, 33961781]; HRAS (BioGRID) [PMID 30655611]; IL12B (IntAct) [PMID 33179750]; IL20 (IntAct) [PMID 33179750]; IL31 (IntAct) [PMID 33179750]; IPO8 (IntAct/BioGRID) [PMID 26496610, 35271311].
ZBTB10 interacts with IRF8 (IntAct/BioGRID) [PMID 35140242]; KHDRBS3 (BioGRID) [PMID 30629181]; KLF16 (IntAct/BioGRID) [PMID 35140242]; KLF5 (IntAct/BioGRID) [PMID 35140242]; KLHL29 (IntAct/BioGRID) [PMID 28514442, 33961781]; LACC1 (IntAct/BioGRID) [PMID 26186194, 28514442, 33961781]; LHX1 (IntAct/BioGRID) [PMID 35140242]; LSM14A (BioGRID) [PMID 30629181]; LSM4 (IntAct/BioGRID) [PMID 25416956]; LTA (IntAct) [PMID 33179750]; MAGOHB (IntAct/BioGRID) [PMID 32296183]; MBD3L2 (BioGRID) [PMID 33961781]; MEN1 (BioGRID) [PMID 35850772]; MIB1 (BioGRID) [PMID 24239288]; MIF (BioGRID) [PMID 35271311]; MOB3C (IntAct/BioGRID) [PMID 25416956, 29892012]; MORF4L1 (IntAct/BioGRID) [PMID 25416956]; MORF4L2 (IntAct/BioGRID) [PMID 25416956]; MYB (IntAct/BioGRID) [PMID 35140242]; MYC (BioGRID) [PMID 29467282]; MYO15B (BioGRID) [PMID 32296183]; NF2 (BioGRID) [PMID 26549023]; NFIX (IntAct/BioGRID) [PMID 35140242]; NONO (BioGRID) [PMID 30629181]; NUBP1 (BioGRID) [PMID 33961781].
ZBTB10 interacts with NUP43 (BioGRID) [PMID 37689310]; PABPC1 (BioGRID) [PMID 30629181]; PABPC4 (BioGRID) [PMID 30629181]; PACRGL (IntAct/BioGRID) [PMID 32296183]; PARP1 (BioGRID) [PMID 34079125]; PAX5 (BioGRID) [PMID 25609649]; PAX6 (IntAct/BioGRID) [PMID 35140242]; PDLIM7 (IntAct/BioGRID) [PMID 28514442, 33961781]; PHF1 (IntAct/BioGRID) [PMID 32296183, 33961781]; PIP (BioGRID) [PMID 33961781]; PKP4 (BioGRID) [PMID 30629181]; PLEKHA4 (BioGRID) [PMID 31091453]; POLR1E (BioGRID) [PMID 34079125]; POLR1G (BioGRID) [PMID 34079125]; PPP1CA (BioGRID) [PMID 30629181]; PPP1CB (BioGRID) [PMID 30629181]; PPP1CC (BioGRID) [PMID 30629181]; PPP1R10 (BioGRID) [PMID 30629181]; PRICKLE3 (IntAct/BioGRID) [PMID 28514442, 33961781]; PSPC1 (BioGRID) [PMID 30629181]; RALA (IntAct/BioGRID) [PMID 30021884]; RAMP1 (BioGRID) [PMID 33961781]; RARRES1 (BioGRID) [PMID 33961781]; RBM14 (BioGRID) [PMID 30629181]; RBM41 (IntAct/BioGRID) [PMID 32296183].
ZBTB10 interacts with RBPJ (IntAct/BioGRID) [PMID 25609649]; RECQL4 (BioGRID) [PMID 29229926]; RFPL4B (IntAct/BioGRID) [PMID 26186194, 28514442, 33961781]; RHPN1 (IntAct/BioGRID) [PMID 28514442, 33961781]; RNF8 (IntAct/BioGRID) [PMID 32296183]; RPL11 (BioGRID) [PMID 33961781]; RPL35A (BioGRID) [PMID 33961781]; RTCB (BioGRID) [PMID 30629181]; RTRAF (BioGRID) [PMID 30629181]; S100B (BioGRID) [PMID 33961781]; SHFL (BioGRID) [PMID 33961781]; SIRT6 (BioGRID) [PMID 34244565]; SNRNP200 (BioGRID) [PMID 22939629]; SOX2 (IntAct/BioGRID) [PMID 23667531]; SPATA20 (IntAct/BioGRID) [PMID 28514442, 33961781]; SRP9 (BioGRID) [PMID 35271311]; STAU2 (BioGRID) [PMID 30629181]; TERF2 (BioGRID) [PMID 30629181]; TERF2IP (BioGRID) [PMID 30629181, 34079125]; TEX19 (BioGRID) [PMID 33961781]; TIPARP (BioGRID) [PMID 35439318]; TLK2 (IntAct) [PMID 33323470]; TNRC6A (BioGRID) [PMID 30629181]; TOX4 (BioGRID) [PMID 30629181]; TP53BP1 (BioGRID) [PMID 22990118].
ZBTB10 interacts with TRIM25 (BioGRID) [PMID 29117863]; TUBA8 (BioGRID) [PMID 32296183]; UBAP2L (BioGRID) [PMID 30629181]; USP10 (BioGRID) [PMID 30629181]; USP20 (BioGRID) [PMID 32296183]; UTP25 (IntAct/BioGRID) [PMID 32296183]; VIRMA (BioGRID) [PMID 29507755]; XAGE1A (IntAct/BioGRID) [PMID 28514442]; XAGE1B (IntAct/BioGRID) [PMID 28514442]; ZBTB2 (BioGRID) [PMID 33301849]; ZBTB46 (IntAct/BioGRID) [PMID 26186194, 28514442, 33961781]; ZCCHC3 (BioGRID) [PMID 30629181]; ZNF169 (IntAct/BioGRID) [PMID 28514442, 33961781]; ZNF232 (IntAct/BioGRID) [PMID 28514442, 33961781]; ZNF330 (BioGRID) [PMID 34079125]; ZNF417 (IntAct/BioGRID) [PMID 25416956, 32296183]; ZNF460 (BioGRID) [PMID 33961781]; ZNF576 (IntAct/BioGRID) [PMID 28514442, 33961781]; ZNF691 (BioGRID) [PMID 33961781].